Gene set: calcium metabolism disease
Species: Homo sapiens
Database: Harmonizome dataset DISEASES Text-mining Gene-Disease Association Evidence Scores
Set type: disease
Association: gene-disease associations from automated text-mining of biomedical literature
Measurement: association by text-mining

Genes (303):
PTH, PTHLH, CASR, CALCA, ALPL, ALPP, ALPG, CLDN16, FGF23, GALNT3, CLCN5, VDR, AGXT, BGLAP, CLDN19, MGAM, ALB, CYP27B1, MEN1, PDLIM1, KL, CYP24A1, SAMD9, STC1, PTH1R,
COL6A1, AP2S1, EMP1, GRHPR, CDC73, TNFRSF11B, GAST, KCNJ1, ATP6V1B1, TNFSF11, SLC34A3, TRPV5, SPP1, SLC12A1, CLCNKB, AHSG, MGP, AVP, B2M, IL6, FAM20A, ACE, OCRL, REN, POMC,
IL1A, SLC34A1, SAMD9L, CENPB, GC, PHEX, ACP3, SST, CD79A, TRPV6, SLC12A3, TRPM6, ATP6V0A4, RET, S100G, ELN, INS, FGF1, ENPP1, KNTC1, SLC26A1, TNFRSF11A, IGF1, TGFB1, IL1B,
FBN2, SEPTIN4, CHGA, AQP2, DNAH8, CENPS, SPTA1, CALB1, CALCR, NEK8, FXYD2, PRL, TRPV4, NPSR1, TNF, CLDN10, GCG, SLC4A1, CD4, EFL1, CALN1, KHDRBS3, GASK1B, NIPBL, TRH,
IL2, SPINK1, PPY, GNA11, MEPE, NMD3, POLI, LRP2, ENO2, SPTBN1, RNF115, LTA, ANXA7, GALNT8, SLC25A20, CCL3, CSN1S1, CA1, RGL2, MORC3, VPS41, CRP, UMOD, LYZ, XPO4,
GTF2I, TPPP2, OAF, PIK3C2A, SLC26A3, COL1A2, ATP13A4, ASRGL1, TMTC1, CLDN14, RTP2, CLCN4, THRAP3, ATP12A, ATP4A, CALM3, NLE1, CALM2, COPG1, CALM1, TCF4, CCK, LIMK1, VCY, VCY1B,
MTDH, GHRH, GALNT13, STC2, SPARC, PTH2, CD38, ESR1, CARS1, TCF3, TG, FDPS, NIM1K, CYP26C1, AFP, H1-4, NLRP7, IBSP, KRT37, FURIN, EGF, KCNJ12, CSF2, OSGEP, SLC13A1,
SDF4, NPPA, GNAS, ABCC6, CCND1, SLC15A3, VIP, GALNT15, UBA52, BCL7B, ANXA2, LDHD, CNNM2, ETS1, GPI, HDAC11, HRAS, FAM20C, GOT1, NFATC1, TRIM24, TBL2, PDXP, DKK1, MSMB,
PRKCZ, TPCN2, SNX10, SYP, HIP1, GOT2, RPS19BP1, IL2RA, MIR4315-2, MIR4315-1, CLEC2A, WRNIP1, BSND, SRA1, HSD11B2, CLCN3, CA2, GDF6, CUBN, CLCNKA, FAH, ATP11A, NUCLEOLIN, RUNX2, BMP2,
CLDN8, AGAP2, APRT, BIN3, HPRT1, CLDN18, ADD3, SIX6, RRM2B, SLC26A6, INSC, SLC22A12, SFTPA1, CYP26A1, PROC, AKAP13, WNT10A, KRT10, CHPF, SLC29A1, GALNT12, FBN1, CD79B, PROS1, NCOA1,
HARS1, MRAP, FGF14, USB1, TRIM21, DMP1, TARS2, SACK1H, CDK5R1, BHLHE22, TOP1, CENPC, FBLL1, TALDO1, IGFBP3, RREB1, CENPE, SIX2, GADD45G, COL2A1, WRN, NBL1, GDNF, COMP, FGF20,
HTR1F, BCKDHA, SOST, PHB2, UBTF, SI, PPP3CA, CD6, IGFBP2, SLC22A6, HRC, P2RX4, SNRNP70, PLAT, SPTAN1, KLK3, KRT38, ENAM, CRH, BMP4, UBB, CA13, ALX1, BAZ1B, GPRC6A,
CYCS, CASP3, ALPI
